# Cerebrocostomandibular syndrome ORPHA:1393

Organism: Homo sapiens
Source: Enrichr library Orphanet Augmented 2021
Set type: genes associated with a disease
Resource: http://www.orphadata.org/

Genes (101):
- ADRM1 (ADRM1 26S proteasome ubiquitin receptor)
- ALYREF (Aly/REF export factor)
- APRT (adenine phosphoribosyltransferase)
- ASF1B (anti-silencing function 1B histone chaperone)
- BCL2L12 (BCL2 like 12)
- BRMS1 (BRMS1 transcriptional repressor and anoikis regulator)
- BTF3 (basic transcription factor 3)
- BYSL (bystin like)
- C19orf48P (chromosome 19 open reading frame 48, pseudogene)
- C1QBP (complement C1q binding protein)
- CCDC137 (coiled-coil domain containing 137)
- CCDC86 (coiled-coil domain containing 86)
- CCT7 (chaperonin containing TCP1 subunit 7)
- CDCA4 (cell division cycle associated 4)
- CKS2 (CDC28 protein kinase regulatory subunit 2)
- DCTPP1 (dCTP pyrophosphatase 1)
- DDOST (dolichyl-diphosphooligosaccharide--protein glycosyltransferase non-catalytic subunit)
- DDX39A (DExD-box helicase 39A)
- DTYMK (deoxythymidylate kinase)
- EIF3D (eukaryotic translation initiation factor 3 subunit D)
- EIF3I (eukaryotic translation initiation factor 3 subunit I)
- EIF4A3 (eukaryotic translation initiation factor 4A3)
- EIF4EBP1 (eukaryotic translation initiation factor 4E binding protein 1)
- EIF5A (eukaryotic translation initiation factor 5A)
- EIF6 (eukaryotic translation initiation factor 6)
- ERH (ERH mRNA splicing and mitosis factor)
- EXOSC5 (exosome component 5)
- FBL (fibrillarin rRNA 2'-O-methyltransferase)
- GRWD1 (glutamate rich WD repeat containing 1)
- H2AZ1 (H2A.Z variant histone 1)
- HNRNPF (heterogeneous nuclear ribonucleoprotein F)
- HSD17B10 (hydroxysteroid 17-beta dehydrogenase 10)
- IFRD2 (interferon related developmental regulator 2)
- ILF2 (interleukin enhancer binding factor 2)
- ITPA (inosine triphosphatase)
- KARS1 (lysyl-tRNA synthetase 1)
- LSM2 (LSM2 homolog, U6 small nuclear RNA and mRNA degradation associated)
- LSM4 (LSM4 homolog, U6 small nuclear RNA and mRNA degradation associated)
- LSM7 (LSM7 homolog, U6 small nuclear RNA and mRNA degradation associated)
- MAD2L2 (mitotic arrest deficient 2 like 2)
- MRPL11 (mitochondrial ribosomal protein L11)
- MRPL12 (mitochondrial ribosomal protein L12)
- MRPL28 (mitochondrial ribosomal protein L28)
- MRPS2 (mitochondrial ribosomal protein S2)
- MRPS34 (mitochondrial ribosomal protein S34)
- MTFP1 (mitochondrial fission process 1)
- NHP2 (NHP2 ribonucleoprotein)
- NME2 (NME/NM23 nucleoside diphosphate kinase 2)
- NOC4L (nucleolar complex associated 4 homolog)
- NPM3 (nucleophosmin/nucleoplasmin 3)
- NTMT1 (N-terminal Xaa-Pro-Lys N-methyltransferase 1)
- NXT1 (nuclear transport factor 2 like export factor 1)
- PCNA (proliferating cell nuclear antigen)
- PFN1 (profilin 1)
- PHF5A (PHD finger protein 5A)
- POP7 (POP7 ribonuclease P/MRP subunit)
- PPM1G (protein phosphatase, Mg2+/Mn2+ dependent 1G)
- PPP1CA (protein phosphatase 1 catalytic subunit alpha)
- PPP1R14B (protein phosphatase 1 regulatory inhibitor subunit 14B)
- PPP4C (protein phosphatase 4 catalytic subunit)
- PRELID1 (PRELI domain containing 1)
- PSMA7 (proteasome 20S subunit alpha 7)
- PSMB3 (proteasome 20S subunit beta 3)
- PSMB6 (proteasome 20S subunit beta 6)
- PSMC4 (proteasome 26S subunit, ATPase 4)
- PSMD13 (proteasome 26S subunit, non-ATPase 13)
- PTBP1 (polypyrimidine tract binding protein 1)
- PUF60 (poly(U) binding splicing factor 60)
- RACK1 (receptor for activated C kinase 1)
- RAN (RAN, member RAS oncogene family)
- RCC1 (regulator of chromosome condensation 1)
- RFC2 (replication factor C subunit 2)
- RPL18A (ribosomal protein L18a)
- RPL29 (ribosomal protein L29)
- RPL8 (ribosomal protein L8)
- RPLP0 (ribosomal protein lateral stalk subunit P0)
- RPS2 (ribosomal protein S2)
- RPS3 (ribosomal protein S3)
- RPS5 (ribosomal protein S5)
- RRP9 (ribosomal RNA processing 9, U3 small nucleolar RNA binding protein)
- SAE1 (SUMO1 activating enzyme subunit 1)
- SHMT2 (serine hydroxymethyltransferase 2)
- SLC25A5 (solute carrier family 25 member 5)
- SNRPA (small nuclear ribonucleoprotein polypeptide A)
- SNRPB (small nuclear ribonucleoprotein polypeptides B and B1)
- SNRPC (small nuclear ribonucleoprotein polypeptide C)
- SNRPD2 (small nuclear ribonucleoprotein D2 polypeptide)
- SSNA1 (SS nuclear autoantigen 1)
- STOML2 (stomatin like 2)
- STRA13
- TARBP2 (TARBP2 subunit of RISC loading complex)
- THOC6 (THO complex subunit 6)
- TUFM (Tu translation elongation factor, mitochondrial)
- UBE2S (ubiquitin conjugating enzyme E2 S)
- WDR18 (WD repeat domain 18)
- WDR46 (WD repeat domain 46)
- WRAP53 (WD repeat containing antisense to TP53)
- XRCC6 (X-ray repair cross complementing 6)
- YDJC (YdjC chitooligosaccharide deacetylase homolog)
- ZNF581 (zinc finger protein 581)
- ZNF593 (zinc finger protein 593)
